Organism: Mus musculus
Source: TFLink, small- and large-scale evidence (part 2 of 4)

Targets, continued:
Eed, Eef1a1, Eef1akmt2, Eef1akmt3, Eef1akmt4, Eef1b2, Eef1d, Eef1e1, Eef1g, Eef2, Eef2k, Eef2kmt, Eefsec, Eeig1, Eeig2, Eepd1, Efcab11, Efcab12, Efcab14, Efcab3, Efcab6, Efcab7, Efcab9, Efcc1, Efemp2,
Efhb, Efhc1, Efhd2, Efl1, Efna1, Efna2, Efna3, Efna4, Efnb1, Efnb2, Efnb3, Efr3a, Efr3b, Efs, Eftud2, Egf, Egln1, Egln2, Egln3, Egr1, Egr2, Egr3, Egr4, Ehbp1, Ehbp1l1,
Ehd1, Ehd2, Ehd3, Ehd4, Ehf, Ehhadh, Ehmt1, Ehmt2, Ei24, Eid1, Eid2, Eif1, Eif1a, Eif1ad, Eif1ax, Eif1b, Eif2a, Eif2ak1, Eif2ak2, Eif2ak3, Eif2ak4, Eif2b1, Eif2b2, Eif2b3, Eif2b4,
Eif2b5, Eif2d, Eif2s1, Eif2s2, Eif2s3x, Eif2s3y, Eif3a, Eif3b, Eif3c, Eif3d, Eif3e, Eif3f, Eif3g, Eif3h, Eif3i, Eif3j1, Eif3k, Eif3l, Eif3m, Eif4a1, Eif4a2, Eif4a3, Eif4e, Eif4e1b, Eif4e2,
Eif4e3, Eif4ebp1, Eif4ebp2, Eif4ebp3, Eif4enif1, Eif4g1, Eif4g2, Eif4h, Eif5, Eif5a, Eif5a2, Eif5b, Eif6, Eipr1, Elac1, Elac2, Elapor1, Elavl1, Elavl2, Elf1, Elf2, Elf3, Elf4, Elk1, Elk3,
Elk4, Ell, Ell2, Ell3, Elmo1, Elmo2, Elmod1, Elmod2, Elmod3, Eloa, Eloc, Elof1, Elovl1, Elovl2, Elovl5, Elovl6, Elp1, Elp2, Elp3, Elp4, Elp5, Elp6, Emb, Emc1, Emc10,
Emc2, Emc3, Emc4, Emc6, Emc8, Emc9, Eme1, Eme2, Emg1, Emid1, Eml1, Eml2, Eml3, Eml4, Eml5, Emp2, Emp3, Emsy, Emx1, Emx2, Enah, Enc1, Endog, Endov, Engase,
Enkd1, Enkur, Eno2, Eno4, Enoph1, Enox1, Enox2, Enpp4, Enpp5, Ensa, Entpd1, Entpd5, Entpd6, Entpd7, Entr1, Entrep1, Entrep3, Eny2, Eogt, Eomes, Ep300, Ep400, Epb41, Epb41l1, Epb41l2,
Epb41l3, Epb41l4a, Epb41l4b, Epb41l5, Epb42, Epc1, Epc2, Epg5, Epha1, Epha2, Epha3, Epha5, Epha6, Epha7, Ephb2, Ephb3, Ephb4, Ephb6, Ephx3, Epm2aip1, Epn1, Epo, Epop, Eprs1, Eps15,
Eps15l1, Eps8l2, Eral1, Erap1, Erbb3, Erbin, Erc1, Erc2, Ercc1, Ercc2, Ercc3, Ercc4, Ercc5, Ercc6, Ercc6l, Ercc6l2, Ercc8, Erfe, Erg28, Ergic1, Ergic2, Ergic3, Erh, Eri1, Eri2,
Eri3, Erich1, Erich2, Erich6, Erlec1, Erlin1, Erlin2, Erln, Ermap, Ermp1, Ern1, Ero1a, Ero1b, Erp29, Erp44, Errfi1, Erv3, Esco1, Esco2, Esd, Esf1, Espl1, Espn, Espnl, Esr2,
Esrp2, Esrra, Esrrb, Ess2, Esyt1, Esyt2, Esyt3, Etaa1, Etf1, Etfa, Etfb, Etfbkmt, Etfdh, Etfrf1, Etl4, Etnk1, Ets1, Ets2, Etv1, Etv3, Etv4, Etv5, Etv6, Eva1b, Eva1c,
Evc2, Evi2a, Evi2b, Evi5, Evi5l, Evl, Ewsr1, Exd1, Exd2, Exo1, Exo5, Exoc1, Exoc2, Exoc3, Exoc4, Exoc5, Exoc6b, Exoc7, Exoc8, Exog, Exosc1, Exosc10, Exosc2, Exosc3, Exosc4,
Exosc5, Exosc7, Exosc8, Exosc9, Exph5, Ext1, Ext2, Extl1, Extl2, Extl3, Eya1, Eya2, Eya3, Eya4, Ezh1, Ezh2, Ezr, F11r, F2r, F2rl1, F3, F8a, Fa2h, Faah, Faap100,
Faap20, Faap24, Fabp12, Fabp3, Fabp6, Fadd, Fads1, Fads2, Fads3, Fads6, Faf1, Faf2, Fah, Fahd1, Fahd2a, Faim, Fam107b, Fam110a, Fam110b, Fam111a, Fam114a2, Fam117a, Fam117b, Fam120a, Fam120b,
Fam120c, Fam124a, Fam131a, Fam133b, Fam135a, Fam13a, Fam13b, Fam13c, Fam149b, Fam151b, Fam161a, Fam161b, Fam162a, Fam163b, Fam167a, Fam168a, Fam168b, Fam169a, Fam171a1, Fam171a2, Fam171b, Fam174a, Fam174b, Fam174c, Fam178b,
Fam185a, Fam187a, Fam187b, Fam193a, Fam193b, Fam204a, Fam20b, Fam216a, Fam219a, Fam219b, Fam220a, Fam221a, Fam221b, Fam222a, Fam222b, Fam227a, Fam227b, Fam229b, Fam234a, Fam234b, Fam241a, Fam241b, Fam32a, Fam3a, Fam3c,
Fam43a, Fam50a, Fam53a, Fam53b, Fam53c, Fam72a, Fam76a, Fam76b, Fam78a, Fam81a, Fam89a, Fam89b, Fam8a1, Fam90a1b, Fam91a1, Fam98a, Fam98b, Fam98c, Fan1, Fancb, Fancc, Fancd2, Fancd2os, Fance, Fancf,
Fancg, Fanci, Fancl, Fancm, Fank1, Far1, Farp1, Farp2, Fars2, Farsa, Farsb, Fas, Fasn, Fastk, Fastkd1, Fastkd2, Fastkd3, Fastkd5, Fat1, Fau, Fbf1, Fbh1, Fbl, Fblim1, Fbll1,
Fbln1, Fbln7, Fbrsl1, Fbxl12, Fbxl13, Fbxl14, Fbxl15, Fbxl16, Fbxl17, Fbxl18, Fbxl19, Fbxl2, Fbxl20, Fbxl3, Fbxl4, Fbxl5, Fbxl6, Fbxl7, Fbxl8, Fbxl9, Fbxo10, Fbxo11, Fbxo17, Fbxo2, Fbxo21,
Fbxo22, Fbxo24, Fbxo25, Fbxo27, Fbxo28, Fbxo3, Fbxo30, Fbxo31, Fbxo32, Fbxo33, Fbxo34, Fbxo36, Fbxo38, Fbxo39, Fbxo4, Fbxo41, Fbxo42, Fbxo43, Fbxo44, Fbxo45, Fbxo46, Fbxo47, Fbxo48, Fbxo5, Fbxo6,
Fbxo7, Fbxo8, Fbxo9, Fbxw10, Fbxw11, Fbxw17, Fbxw2, Fbxw4, Fbxw5, Fbxw7, Fbxw8, Fbxw9, Fcer1a, Fcer1g, Fcf1, Fcgr1, Fcho1, Fcho2, Fchsd1, Fchsd2, Fcor, Fcsk, Fdft1, Fdps, Fdx1,
Fdx2, Fdxacb1, Fdxr, Fech, Fem1a, Fem1b, Fen1, Fer1l4, Fer1l5, Fermt2, Fermt3, Ferry3, Fetub, Fez1, Fgd4, Fgd5, Fgd6, Fgf10, Fgf11, Fgf15, Fgf2, Fgf20, Fgf22, Fgf4, Fgf5,
Fgf8, Fgf9, Fgfbp3, Fgfr1, Fgfr1op2, Fgfr2, Fgfr3, Fgfr4, Fgfrl1, Fgl2, Fh1, Fhad1, Fhdc1, Fhip1b, Fhip2a, Fhip2b, Fhl3, Fhl4, Fhod1, Fhod3, Fibp, Ficd, Fig4, Fign, Fignl1,
Filip1l, Fimp1, Fip1l1, Fis1, Fitm2, Fiz1, Fkbp10, Fkbp14, Fkbp15, Fkbp1a, Fkbp1b, Fkbp2, Fkbp3, Fkbp4, Fkbp5, Fkbp6, Fkbp7, Fkbp8, Fkbp9, Fkbpl, Fkrp, Fktn, Flad1, Flcn, Flii,
Flna, Flnb, Flot1, Flrt2, Flrt3, Flt1, Flt3, Flt3l, Flvcr1, Flvcr2, Flywch1, Fmc1, Fmn1, Fmn2, Fmnl1, Fmnl2, Fmnl3, Fmo5, Fmr1, Fmr1nb, Fn1, Fn3k, Fn3krp, Fnbp1, Fnbp1l,
Fnbp4, Fndc1, Fndc11, Fndc3a, Fndc3b, Fndc4, Fndc5, Fnip1, Fnip2, Fnta, Fntb, Focad, Fos, Fosb, Fosl1, Fosl2, Foxa3, Foxc2, Foxd2, Foxf1, Foxf2, Foxh1, Foxj1, Foxj2, Foxj3,
Foxk1, Foxk2, Foxl2, Foxm1, Foxn2, Foxn3, Foxn4, Foxo1, Foxo3, Foxo4, Foxo6, Foxp1, Foxp2, Foxp4, Foxr1, Foxred1, Foxred2, Fpgs, Fpgt, Fra10ac1, Frat1, Frat2, Frg1, Frg2f1, Frmd4a,
Frmd5, Frmd6, Frmd8, Frrs1, Frs2, Frs3, Fry, Fryl, Fscn1, Fsd1, Fsd1l, Fsip1, Fst, Fstl3, Fstl5, Fth1, Ftl1, Fto, Ftsj1, Ftsj3, Fubp1, Fubp3, Fuca1, Fuca2, Fundc1,
Furin, Fus, Fut10, Fut8, Fut9, Fuz, Fv1, Fxn, Fxr1, Fxr2, Fxyd4, Fxyd5, Fyb1, Fyco1, Fyn, Fyttd1, Fzd1, Fzd10, Fzd2, Fzd3, Fzd4, Fzd5, Fzd6, Fzd7, Fzd9,
Fzr1, G2e3, G3bp1, G3bp2, G430095P16Rik, G6pc3, G6pdx, Gaa, Gab1, Gab2, Gabarap, Gabarapl1, Gabarapl2, Gabpa, Gabpb1, Gabpb2, Gad2, Gadd45a, Gadd45b, Gadd45g, Gak, Gale, Galk1, Galk2, Galm,
Galns, Galnt1, Galnt10, Galnt11, Galnt13, Galnt16, Galnt2, Galnt4, Galnt7, Galnt9, Galr2, Galr3, Galt, Gamt, Gan, Ganab, Ganc, Gap43, Gapdh, Gapvd1, Gar1, Garem1, Garin1a, Garin5a, Garnl3,
Garre1, Gars1, Gart, Gas2, Gas2l1, Gas7, Gask1b, Gata1, Gata3, Gata3un, Gata4, Gatad1, Gatad2a, Gatad2b, Gatb, Gatc, Gatd1, Gatd3a, Gba1, Gba2, Gbe1, Gbf1, Gbgt1, Gbp4, Gbp7,
Gbx2, Gcat, Gcc1, Gcc2, Gcdh, Gch1, Gclc, Gclm, Gcn1, Gcnt2, Gdap1, Gdap2, Gde1, Gdf1, Gdf10, Gdf11, Gdf5, Gdf6, Gdf9, Gdi1, Gdi2, Gdpd1, Gdpd5, Gdpgp1, Gem,
Gemin2, Gemin4, Gemin5, Gemin6, Gemin7, Gemin8, Gen1, Get1, Get3, Get4, Gfap, Gfer, Gfi1b, Gfm1, Gfm2, Gfod1, Gfod2, Gfpt1, Gfpt2, Gfra2, Gfus, Gga1, Gga2, Gga3, Ggact,
Ggct, Ggcx, Ggn, Ggnbp1, Ggnbp2, Ggps1, Ggt1, Ggt7, Ggta1, Ghdc, Ghitm, Ghr, Gid4, Gid8, Gigyf2, Gimap1, Gimap8, Gin1, Ginm1, Gins1, Gins2, Gins3, Gins4, Gipc1, Gipc3,
Git1, Git2, Gja4, Gjb2, Gjb3, Gjb5, Gjc1, Gjc2, Gk, Gk5, Gkap1, Gla, Glb1, Glb1l, Glcci1, Glce, Gldc, Gle1, Glg1, Gli1, Gli2, Gli3, Glipr1, Glipr2, Glis1,
Glis2, Glis3, Glmn, Glmp, Glod4, Glp1r, Glra1, Glrb, Glrx, Glrx2, Glrx3, Glrx5, Gls, Gls2, Glt1d1, Glt28d2, Glt6d2, Glt8d1, Gltp, Glud1, Glul, Glyr1, Gm10300, Gm10306, Gm10382,
Gm10384, Gm10406, Gm10447, Gm10549, Gm10642, Gm10643, Gm10644, Gm10645, Gm10699, Gm10715, Gm10717, Gm10718, Gm10719, Gm10720, Gm10722, Gm10762, Gm10778, Gm10837, Gm10840, Gm10941, Gm10961, Gm11168, Gm11175, Gm11627, Gm11992,
Gm12258, Gm13889, Gm14137, Gm14322, Gm14325, Gm14401, Gm14403, Gm14410, Gm14418, Gm14443, Gm17324, Gm17349, Gm19684, Gm20390, Gm20403, Gm20422, Gm20431, Gm20441, Gm20449, Gm20458, Gm20479, Gm20503, Gm20517, Gm20518, Gm20521,
Gm20604, Gm20661, Gm20695, Gm20696, Gm20708, Gm20715, Gm21738, Gm21974, Gm21981, Gm21985, Gm21992, Gm2381, Gm266, Gm26620, Gm26920, Gm26938, Gm26965, Gm27021, Gm27029, Gm28036, Gm28041, Gm28042, Gm28043, Gm28044, Gm28047,
Gm28051, Gm28557, Gm28778, Gm29394, Gm29427, Gm29609, Gm2a, Gm3248, Gm3336, Gm3468, Gm3625, Gm37240, Gm37988, Gm42688, Gm42791, Gm42878, Gm42957, Gm43552, Gm43720, Gm43738, Gm44503, Gm49342, Gm49486, Gm5113, Gm5134,
Gm5148, Gm527, Gm5431, Gm5444, Gm5447, Gm5468, Gm5475, Gm5617, Gm5784, Gm6658, Gm6871, Gm6899, Gm7008, Gm8206, Gm973, Gm9776, Gm9903, Gm9922, Gm9925, Gm9945, Gm9949, Gm9958, Gm9978, Gm9996, Gmcl1,
Gmds, Gmeb1, Gmeb2, Gmfb, Gmfg, Gmip, Gmnn, Gmppa, Gmppb, Gmpr2, Gmps, Gna11, Gna12, Gna13, Gna15, Gnai2, Gnai3, Gnal, Gnao1, Gnaq, Gnas, Gnat2, Gnaz, Gnb1, Gnb1l,
Gnb2, Gnb4, Gne, Gng10, Gng12, Gng2, Gng5, Gng7, Gnl1, Gnl2, Gnl3, Gnmt, Gnpat, Gnpda1, Gnpda2, Gnpnat1, Gnptab, Gns, Golga1, Golga2, Golga3, Golga4, Golga5, Golga7, Golgb1,
Golim4, Golm1, Golm2, Golph3, Golph3l, Golt1b, Gon4l, Gon7, Gopc, Gorab, Gorasp1, Gorasp2, Gosr1, Gosr2, Got1, Got2, Gp1ba, Gp5, Gpaa1, Gpalpp1, Gpam, Gpank1, Gpat3, Gpat4, Gpatch1,
Gpatch11, Gpatch2, Gpatch2l, Gpatch3, Gpatch4, Gpatch8, Gpbp1, Gpbp1l1, Gpc1, Gpc2, Gpc4, Gpc5, Gpcpd1, Gpd2, Gphn, Gphr, Gpi1, Gpkow, Gpn1, Gpn2, Gpn3, Gpr107, Gpr108, Gpr132, Gpr135,
Gpr137, Gpr137c, Gpr146, Gpr153, Gpr155, Gpr156, Gpr157, Gpr158, Gpr160, Gpr176, Gpr180, Gpr19, Gpr20, Gpr27, Gpr3, Gpr4, Gpr45, Gpr55, Gpr65, Gpr68, Gpr75, Gpr83, Gpr85, Gprasp1, Gprasp3,
Gprc5a, Gprc5b, Gprc5c, Gprin1, Gps1, Gps2, Gpsm1, Gpsm2, Gpsm3, Gpt2, Gpx1, Gpx3, Gpx4, Gramd1a, Gramd1b, Gramd1c, Gramd2a, Gramd4, Grap, Grap2, Grb10, Grb2, Grb7, Grcc10, Greb1l,
Grhl1, Grhl3, Grhpr, Gria2, Grid1, Grid2ip, Grik2, Grik3, Grik4, Grik5, Grin1, Grin2c, Grina, Grip1, Grk2, Grk3, Grk4, Grk5, Grk6, Grm2, Grm3, Grn, Grpel1, Grpel2, Grsf1,
Grtp1, Grwd1, Gsdmd, Gse1, Gsk3a, Gsk3b, Gskip, Gsn, Gspt1, Gss, Gsta4, Gstcd, Gstm1, Gstm4, Gstm7, Gsto1, Gstp1, Gstp2, Gstp3, Gstt2, Gstt3, Gstz1, Gsx1, Gtf2a1, Gtf2a2,
Gtf2b, Gtf2e1, Gtf2e2, Gtf2f1, Gtf2f2, Gtf2h1, Gtf2h2, Gtf2h3, Gtf2h4, Gtf2h5, Gtf2i, Gtf2ird1, Gtf2ird2, Gtf3a, Gtf3c1, Gtf3c2, Gtf3c3, Gtf3c4, Gtf3c5, Gtf3c6, Gtpbp1, Gtpbp10, Gtpbp2, Gtpbp3, Gtpbp4,
Gtpbp6, Gtpbp8, Gtse1, Gucd1, Gucy1a2, Guf1, Guk1, Gulp1, Gxylt1, Gxylt2, Gypa, Gypc, Gys1, Gzf1, H13, H1f1, H1f10, H1f2, H1f4, H1f5, H2-DMb2, H2-Eb2, H2-K1, H2-Q4, H2-Q7,
H2-T10, H2-T23, H2-T24, H2ac10, H2ac11, H2ac13, H2ac15, H2ac18, H2ac21, H2ac22, H2ac23, H2ac25, H2ac4, H2ac6, H2ac7, H2ac8, H2aj, H2ax, H2az1, H2az2, H2bc12, H2bc14, H2bc18, H2bc3, H2bc4,
H2bc7, H2bc9, H3-3a, H3c1, H3c2, H4c1, H60b, Habp4, Hacd2, Hacd3, Hacd4, Hace1, Hacl1, Hacl2, Hadh, Hadha, Hadhb, Hagh, Haghl, Hap1, Hapln3, Hapln4, Harbi1, Hars1, Hars2,
Haspin, Hat1, Haus1, Haus2, Haus3, Haus4, Haus5, Haus6, Haus7, Haus8, Havcr2, Hax1, Hbegf, Hbp1, Hbs1l, Hccs, Hcfc1r1, Hcfc2, Hcls1, Hcn3, Hcn4, Hdac10, Hdac4, Hdac5, Hdac6,
Hdac7, Hdac8, Hdc, Hddc3, Hdgf, Hdgfl2, Hdgfl3, Hdhd2, Hdhd3, Hdhd5, Hdlbp, Heatr1, Heatr3, Heatr5a, Heatr5b, Heatr6, Heca, Hectd1, Hectd2, Hectd3, Hectd4, Heg1, Helb, Hells, Helq,
Helz, Helz2, Hemgn, Hemk1, Hemk2, Hepacam2, Herc1, Herc2, Herc3, Herc4, Herc6, Herpud1, Herpud2, Hes1, Hes2, Hes6, Hexa, Hexb, Hexd, Hexim1, Hexim2, Hey2, Heyl, Hgh1, Hgs,
Hgsnat, Hhex, Hhip, Hibadh, Hibch, Hic1, Hid1, Hif1a, Hif1an, Hif3a, Higd2a, Hikeshi, Hilpda, Hinfp, Hint1, Hint2, Hint3, Hip1, Hip1r, Hipk1, Hipk2, Hipk3, Hipk4, Hira, Hirip3,
Hist1h2ap, Hivep1, Hivep2, Hivep3, Hjurp, Hk1, Hk2, Hkdc1, Hlcs, Hlf, Hltf, Hmbox1, Hmbs, Hmces, Hmcn2, Hmg20a, Hmg20b, Hmga1, Hmga2, Hmgb1, Hmgb2, Hmgcl, Hmgcr, Hmgcs1, Hmgn1,
Hmgn2, Hmgxb3, Hmgxb4, Hmmr, Hmox1, Hmox2, Hmx2, Hmx3, Hnrnpa1, Hnrnpa2b1, Hnrnpa3, Hnrnpab, Hnrnpc, Hnrnpd, Hnrnpdl, Hnrnpf, Hnrnph1, Hnrnph2, Hnrnph3, Hnrnpk, Hnrnpl, Hnrnpll, Hnrnpm, Hnrnpr, Hnrnpu,
Hnrnpul1, Hnrnpul2, Hoga1, Homer1, Homer2, Homer3, Homez, Hook1, Hook2, Hook3, Hormad1, Hoxa1, Hoxa4, Hoxa7, Hoxb13, Hoxc10, Hoxc13, Hoxc5, Hoxc6, Hoxd1, Hoxd13, Hp1bp3, Hpca, Hpcal1, Hpf1,
Hpgd, Hpn, Hps1, Hps3, Hps4, Hps5, Hps6, Hras, Hrh3, Hrk, Hrob, Hs2st1, Hs3st2, Hs3st3a1, Hs3st3b1, Hs3st5, Hs6st1, Hs6st3, Hsbp1, Hscb, Hsd17b10, Hsd17b11, Hsd17b12, Hsd17b14, Hsd17b4,
Hsd17b7, Hsd17b8, Hsdl1, Hsdl2, Hsf1, Hsf2, Hsf2bp, Hsf4, Hsp90aa1, Hsp90ab1, Hsp90b1, Hspa13, Hspa14, Hspa1a, Hspa1b, Hspa1l, Hspa2, Hspa4, Hspa4l, Hspa5, Hspa8, Hspa9, Hspb1, Hspb6, Hspb8,
Hspb9, Hspbap1, Hspbp1, Hspd1, Hspe1, Hspg2, Hsph1, Htatip2, Htatsf1, Htr1b, Htr5a, Htr6, Htra2, Hunk, Hus1, Huwe1, Hvcn1, Hyal1, Hyal2, Hyal3, Hycc1, Hycc2, Hydin, Hyi, Hykk,
Hyls1, Hyou1, Hypk, Iars1, Iba57, Ibtk, Ica1, Ica1l, Icam1, Icam2, Icam4, Ice1, Ice2, Icmt, Icosl, Id1, Id2, Id3, Id4, Idh1, Idh2, Idh3a, Idh3b, Idh3g, Idi1,
Idnk, Ido2, Ids, Idua, Ier2, Ier3, Ier3ip1, Ier5, Ier5l, Iffo1, Iffo2, Ifi27, Ifi30, Ifi35, Ifi47, Ifih1, Ifit2, Ifitm1, Ifitm2, Ifitm7, Ifnar1, Ifnar2, Ifngr1, Ifngr2, Ifnlr1,
Ifrd1, Ifrd2, Ift122, Ift140, Ift172, Ift20, Ift22, Ift25, Ift27, Ift38, Ift43, Ift46, Ift52, Ift54, Ift56, Ift57, Ift70a2, Ift74, Ift80, Ift81, Ift88, Iftap, Igbp1, Igf1r, Igf2,
Igf2bp1, Igf2bp2, Igf2bp3, Igf2r, Igfals, Igfbp2, Igfbp4, Ighmbp2, Igkv11-125, Igkv14-111, Iglj2, Igsf11, Igsf21, Igsf8, Igsf9, Igsf9b, Igtp, Ik, Ikbip, Ikbkb, Ikbke, Ikbkg, Ikzf2, Ikzf3, Ikzf5,
Il10rb, Il11ra1, Il12a, Il12rb1, Il13ra1, Il16, Il17ra, Il17rb, Il17rc, Il1b, Il1r2, Il1rap, Il1rl1, Il20ra, Il24, Il2rb, Il2rg, Il3ra, Il4, Il4i1, Il4ra, Il6ra, Il6st, Ildr2, Ilf2,
Ilf3, Ilk, Ilkap, Ilrun, Immp1l, Immp2l, Immt, Imp3, Imp4, Impa1, Impa2, Impdh1, Impdh2, Ina, Inafm2, Inava, Inca1, Incenp, Ing1, Ing2, Ing3, Ing4, Ing5, Inha, Inhbb,
Inhca, Inip, Inka1, Inka2, Ino80, Ino80b, Ino80c, Ino80d, Ino80e, Inpp1, Inpp4a, Inpp4b, Inpp5a, Inpp5b, Inpp5d, Inpp5e, Inpp5f, Inpp5k, Inppl1, Insig1, Insig2, Insr, Ints1, Ints10, Ints11,
Ints12, Ints13, Ints14, Ints2, Ints3, Ints4, Ints5, Ints6, Ints6l, Ints7, Ints9, Intu, Invs, Ip6k1, Ip6k2, Ipmk, Ipo11, Ipo13, Ipo4, Ipo5, Ipo7, Ipo8, Ipo9, Ipp, Ippk,
Iqank1, Iqcb1, Iqcc, Iqce, Iqcg, Iqch, Iqck, Iqgap1, Iqgap3, Iqsec1, Iqub, Irag2, Irak1, Irak1bp1, Irak2, Irak3, Irak4, Ireb2, Irf1, Irf2, Irf2bp1, Irf2bp2, Irf2bpl, Irf3, Irf4,
Irf5, Irf7, Irf8, Irf9, Irgm1, Irgm2, Irgq, Irs1, Irs2, Irx1, Irx5, Isca1, Isca2, Iscu, Isg15, Isg20, Isg20l2, Islr2, Ism2, Isoc1, Isoc2a, Isoc2b, Ist1, Isy1, Isyna1,
Itch, Itfg1, Itga2b, Itga3, Itga4, Itga6, Itga8, Itga9, Itgal, Itgav, Itgb1, Itgb1bp1, Itgb2, Itgb3, Itgb3bp, Itgb4, Itgb5, Itgb7, Itgb8, Itgbl1, Itih5, Itm2b, Itm2c, Itpa, Itpk1,
Itpka, Itpkb, Itpkc, Itpr1, Itpr2, Itpr3, Itprid2, Itprip, Itpripl1, Itpripl2, Itsn1, Itsn2, Ivd, Ivns1abp, Iws1, Izumo1, Izumo2, Izumo4, Jade1, Jade3, Jag1, Jag2, Jagn1, Jak1, Jak2,
Jak3, Jakmip1, Jam2, Jarid2, Jdp2, Jkamp, Jmjd1c, Jmjd4, Jmjd6, Jmjd7, Jmjd8, Jmy, Josd1, Josd2, Jpt1, Jpt2, Jtb, Jun, Junb, Jup, Kalrn, Kank1, Kank2, Kank3, Kank4,
Kansl1, Kansl1l, Kansl2, Kansl3, Kars1, Kat14, Kat2a, Kat2b, Kat5, Kat6a, Kat6b, Kat7, Kat8, Katna1, Katnal1, Katnal2, Katnb1, Katnbl1, Katnip, Kazald1, Kazn, Kbtbd2, Kbtbd3, Kbtbd4, Kbtbd6,
Kbtbd7, Kbtbd8, Kcmf1, Kcna4, Kcna7, Kcnab2, Kcnb1, Kcnb2, Kcnc1, Kcnc3, Kcnc4, Kcnd3, Kcng1, Kcng2, Kcnh1, Kcnh2, Kcnh3, Kcnh4, Kcnh6, Kcnip2, Kcnip3, Kcnj10, Kcnj11, Kcnj4, Kcnk12,
Kcnk3, Kcnk6, Kcnn2, Kcnn4, Kcnq1, Kcnq2, Kcnq4, Kcns2, Kcns3, Kcnt1, Kcnt2, Kcp, Kctd10, Kctd11, Kctd12, Kctd13, Kctd14, Kctd15, Kctd17, Kctd18, Kctd2, Kctd20, Kctd21, Kctd3, Kctd5,
Kctd6, Kctd7, Kctd8, Kctd9, Kdelr1, Kdelr2, Kdelr3, Kdf1, Kdg4, Kdm1a, Kdm1b, Kdm2b, Kdm3a, Kdm3b, Kdm4a, Kdm4b, Kdm4c, Kdm4d, Kdm5a, Kdm5b, Kdm5c, Kdm6a, Kdm7a, Kdm8, Kdr,
Kdsr, Keap1, Kel, Khdc4, Khdrbs1, Khk, Khnyn, Khsrp, Kiaa0100, Kiaa0895, Kiaa1522, Kidins220, Kif11, Kif13a, Kif13b, Kif14, Kif15, Kif16b, Kif17, Kif18a, Kif18b, Kif1b, Kif1c, Kif20a, Kif20b,
Kif21b, Kif22, Kif23, Kif24, Kif26a, Kif26b, Kif2a, Kif2c, Kif3a, Kif3b, Kif3c, Kif5a, Kif5b, Kif5c, Kif6, Kif7, Kif9, Kifap3, Kifbp, Kifc1, Kifc2, Kifc3, Kifc5b, Kin, Kirrel1,
Kirrel2, Kirrel3, Kiss1r, Kit, Kitl, Kiz, Klc1, Klc2, Klc3, Klc4, Klf10, Klf11, Klf13, Klf15, Klf16, Klf2, Klf3, Klf4, Klf5, Klf7, Klf9, Klhdc1, Klhdc10, Klhdc2, Klhdc3,
Klhdc4, Klhdc8b, Klhdc9, Klhl10, Klhl11, Klhl12, Klhl15, Klhl17, Klhl18, Klhl2, Klhl20, Klhl21, Klhl22, Klhl24, Klhl25, Klhl26, Klhl28, Klhl29, Klhl3, Klhl34, Klhl36, Klhl42, Klhl5, Klhl6, Klhl7,
Klhl8, Klhl9, Klk1, Kmo, Kmt2a, Kmt2b, Kmt2d, Kmt2e, Kmt5a, Kmt5b, Kmt5c, Kndc1, Knl1, Knop1, Knstrn, Kntc1, Kpna1, Kpna2, Kpna3, Kpna4, Kpna6, Kpna7, Kpnb1, Kptn, Krabd3,
Kras, Kremen1, Kri1, Krit1, Krr1, Krt222, Krt42, Krt8, Krtcap2, Ksr1, Ksr2, Kti12, Ktn1, Kxd1, Kyat1, Kyat3, Kynu, L1td1, L2hgdh, L3hypdh, L3mbtl1, L3mbtl2, L3mbtl3, Lacc1, Lactb,
Lactb2, Lag3, Lama1, Lamb2, Lamc1, Lamc2, Lamc3, Lamp1, Lamp2, Lamp5, Lamtor1, Lamtor2, Lamtor3, Lamtor4, Lamtor5, Lancl1, Lancl2, Lap3, Laptm4a, Laptm5, Large1, Large2, Larp1, Larp1b, Larp4,
Larp4b, Larp7, Lars1, Lars2, Las1l, Lasp1, Lat2, Lats1, Lats2, Lbhd1, Lbr, Lbx1, Lca5, Lca5l, Lck, Lclat1, Lcmt1, Lcmt2, Lcor, Lcorl, Lcp1, Ldah, Ldb1, Ldha, Ldhb,
Ldlr, Ldlrad3, Ldlrad4, Ldlrap1, Lef1, Lefty1, Lefty2, Lekr1, Lemd1, Lemd2, Lemd3, Leng8, Leo1, Leprot, Letm1, Letm2, Letmd1, Lfng, Lgals1, Lgals3, Lgals3bp, Lgals7, Lgals8, Lgalsl, Lgi4,
Lgmn, Lgr4, Lgr5, Lgr6, Lhfpl2, Lhfpl5, Lhfpl6, Lhfpl7, Lhpp, Lhx2, Lhx3, Lhx4, Lhx5, Lias, Liat1, Lif, Lig1, Lig3, Lig4, Lima1, Limch1, Limd1, Limd2, Limk1, Limk2,
Lims1, Lims2, Lin28a, Lin37, Lin52, Lin54, Lin7b, Lin7c, Lin9, Lins1, Lipa, Lipe, Lipg, Liph, Lipt1, Litaf, Lix1l, Llgl1, Llgl2, Llph, Lman1, Lman2l, Lmbr1, Lmbr1l, Lmbrd1,
Lmbrd2, Lmf1, Lmf2, Lmln, Lmna, Lmnb1, Lmnb2, Lmo1, Lmo2, Lmo4, Lmo7, Lmtk2, Lmtk3, Lnpep, Lnpk, Lnx2, Lonp1, Lonp2, Lonrf1, Lonrf2, Loxl3, Loxl4, Lpar1, Lpar2, Lpar5,
Lpcat1, Lpcat3, Lpgat1, Lpin1, Lpin2, Lpxn, Lratd1, Lratd2, Lrba, Lrch1, Lrch2, Lrch3, Lrch4, Lrfn1, Lrfn3, Lrfn4, Lrguk, Lrif1, Lrig1, Lrig2, Lrig3, Lrmda, Lrp1, Lrp10, Lrp11,
Lrp12, Lrp2, Lrp3, Lrp4, Lrp5, Lrp6, Lrp8, Lrpap1, Lrpprc, Lrr1, Lrrc1, Lrrc10b, Lrrc14, Lrrc2, Lrrc20, Lrrc24, Lrrc25, Lrrc27, Lrrc28, Lrrc3, Lrrc34, Lrrc3b, Lrrc4, Lrrc40, Lrrc41,
Lrrc42, Lrrc45, Lrrc46, Lrrc47, Lrrc49, Lrrc51, Lrrc56, Lrrc57, Lrrc58, Lrrc59, Lrrc61, Lrrc66, Lrrc69, Lrrc7, Lrrc71, Lrrc73, Lrrc75a, Lrrc8a, Lrrc8b, Lrrc8c, Lrrc8d, Lrrc9, Lrrcc1, Lrrfip1, Lrrfip2,
Lrriq1, Lrriq3, Lrriq4, Lrrk1, Lrrk2, Lrrn4cl, Lrrtm3, Lrsam1, Lrtm2, Lrwd1, Lsg1, Lsm1, Lsm10, Lsm11, Lsm14a, Lsm14b, Lsm2, Lsm3, Lsm4, Lsm5, Lsm6, Lsm7, Lsm8, Lsp1, Lsr,
Lss, Lst1, Lta4h, Ltbp1, Ltbp4, Ltbr, Ltc4s, Ltn1, LTO1, Ltv1, Luc7l, Luc7l2, Luc7l3, Lurap1, Luzp1, Lxn, Ly6e, Ly6g5b, Ly6g6d, Ly6g6e, Ly6k, Ly75, Ly9, Ly96, Lyar,
Lyl1, Lyn, Lypd1, Lypd6, Lypla1, Lypla2, Lyrm1, Lyrm2, Lyrm4, Lyrm7, Lyrm9, Lyset, Lysmd1, Lysmd2, Lysmd3, Lysmd4, Lyst, Lyzl4, Lzic, Lztfl1, Lztr1, Lzts1, Lzts2, Lzts3, M1ap,
M6pr, Mab21l3, Macf1, Macir, Maco1, Macrod1, Macroh2a1, Macroh2a2, Mad1l1, Mad2l1, Mad2l1bp, Mad2l2, Madd, Maea, Maf, Maf1, Mafa, Mafb, Maff, Mafg, Mafk, Mageb3, Mageh1, Magi1, Magi2,
Magi3, Magoh, Magohb, Magt1, Maip1, Mak, Mak16, Mall, Malsu1, Malt1, Mamdc4, Maml1, Maml3, Mamstr, Man1a, Man1a2, Man1b1, Man1c1, Man2a1, Man2a2, Man2b1, Man2b2, Man2c1, Manba, Manbal,
Manea, Maneal, Manf, Mansc1, Map1a, Map1b, Map1lc3a, Map1lc3b, Map1s, Map2, Map2k1, Map2k2, Map2k3, Map2k4, Map2k5, Map2k6, Map2k7, Map3k1, Map3k10, Map3k11, Map3k12, Map3k14, Map3k2, Map3k20, Map3k3,
Map3k4, Map3k5, Map3k6, Map3k7, Map3k8, Map3k9, Map4, Map4k1, Map4k2, Map4k3, Map4k4, Map4k5, Map6, Map7, Map7d1, Map7d3, Map9, Mapda, Mapk1, Mapk11, Mapk12, Mapk14, Mapk1ip1, Mapk1ip1l, Mapk3,
Mapk4, Mapk6, Mapk7, Mapk8ip1, Mapk8ip2, Mapk8ip3, Mapk9, Mapkap1, Mapkapk2, Mapkapk3, Mapkapk5, Mapkbp1, Mapre1, Mapre2, Mapre3, Mapt, Marchf11, Marchf2, Marchf3, Marchf4, Marchf5, Marchf6, Marchf7, Marchf8, Marcksl1,
Marf1, Mark1, Mark2, Mark3, Mark4, Mars1, Mars2, Marveld2, Maskbp3, Mast1, Mast2, Mast3, Mast4, Mat2a, Mat2b, Matcap1, Matn2, Matn3, Matn4, Matr3, Mau2, Mavs, Max, Mbd2, Mbd3,
Mbd4, Mbd5, Mbd6, Mbip, Mblac1, Mblac2, Mbnl1, Mbnl2, Mboat1, Mboat2, Mboat7, Mbtd1, Mbtps2, Mc1r, Mc5r, Mcam, Mcc, Mccc1, Mccc2, Mcee, Mcf2l, Mcfd2, Mcidas, Mcl1, Mcm10,
Mcm3, Mcm3ap, Mcm4, Mcm6, Mcm7, Mcm8, Mcoln1, Mcph1, Mcrip1, Mcrip2, Mcrs1, Mcts1, Mcu, Mcub, Mcur1, Mdc1, Mdfi, Mdh1, Mdh1b, Mdh2, Mdk, Mdm2, Mdm4, Mdn1, Mdp1,
Me1, Me2, Mea1, Meaf6, Meak7, Mecom, Mecr, Med1, Med10, Med11, Med12, Med13, Med13l, Med15, Med16, Med17, Med18, Med19, Med20, Med21, Med22, Med24, Med25, Med26, Med27,
Med28, Med29, Med30, Med31, Med4, Med6, Med7, Med8, Med9, Mef2a, Mef2b, Mef2c, Mef2d, Megf10, Megf6, Megf8, Megf9, Meig1, Meiob, Meiosin, Meis1, Meis2, Meis3, Melk, Meltf,
Memo1, Men1, Mepce, Mertk, Mesd, Met, Metap1, Metap1d, Metap2, Metrn, Metrnl, Mettl1, Mettl13, Mettl14, Mettl15, Mettl16, Mettl17, Mettl18, Mettl2, Mettl21a, Mettl22, Mettl23, Mettl24, Mettl25, Mettl25b,
Mettl26, Mettl27, Mettl28, Mettl3, Mettl4, Mettl5, Mettl6, Mettl8, Mettl9, Mex3a, Mex3b, Mex3c, Mex3d, Mfap1a, Mfap1b, Mfap3, Mfap3l, Mff, Mfhas1, Mfn1, Mfn2, Mfsd1, Mfsd11, Mfsd12, Mfsd2a,
Mfsd2b, Mfsd6, Mfsd8, Mga, Mgarp, Mgat1, Mgat2, Mgat4a, Mgat4b, Mgat5, Mgat5b, Mgll, Mgme1, Mgrn1, Mgst2, Mgst3, Mia2, Mia3, Mib1, Mib2, Mical1, Mical2, Micall1, Micall2, Micos10,
Micos13, Micu1, Micu2, Mid1ip1, Mideas, Midn, Mief1, Mief2, Mien1, Mier1, Mier2, Mif, Mif4gd, Miga1, Miga2, Miip, Mims1, Mims2, Mindy1, Mindy2, Mindy3, Mindy4, Mink1, Minpp1, Mipep,
Mis12, Mis18a, Mis18bp1, Misp3, Mitd1, Mitf, Mix23, Mki67, Mkks, Mkln1, Mknk1, Mknk2, Mkrn1, Mkrn2, Mkrn3, Mks1, Mkx, Mlec, Mlf2, Mlh1, Mlh3, Mlkl, Mllt1, Mllt10, Mllt11,
Mllt6, Mlst8, Mlx, Mlxip, Mlxipl, Mlycd, Mmaa, Mmab, Mmachc, Mmadhc, Mmd, Mme, Mmgt1, Mmgt2, Mmp11, Mmp14, Mmp15, Mmp17, Mmp27, Mmp28, Mms19, Mms22l, Mmut, Mn1, Mnat1,
Mnd1, Mnmip1, Mns1, Mnt, Mnx1, Moap1, Mob1a, Mob1b, Mob2, Mob3a, Mob3b, Mob3c, Mob4, Mocos, Mocs1, Mocs2, Mocs3, Mogat1, Mogs, Mok, Mon1a, Mon1b, Mon2, Morc2a, Morc2b,
Morc3, Morf4l1, Morf4l2, Morn1, Morn2, Morn5, Mosmo, Mospd1, Mospd2, Mospd3, Mov10, Mpc1, Mpc2, Mpdu1, Mpg, Mphosph10, Mphosph8, Mphosph9, Mpi, Mplkip, Mpnd, Mpp2, Mpped2, Mprip, Mpst

Transcription factor: Sin3a (SIN3 transcription regulator family member A)
